Organism: Homo sapiens
Source: Enrichr library Rummagene signatures
Set type: gene sets mined from supplementary tables of open-access papers
Resource: https://rummagene.com/

Labelled down (59):
AREG ATF3 BIRC3 BTG2 BTG3 CCL2 CCL20 CDKN1A CXCL1 CXCL2 CXCL3 DUSP2 DUSP4 EGR2 EGR3 EHD1 F2RL1 F3 FUT4 GADD45A ICOSLG ID2 IER3 IER5 IFIT2
IFNGR2 IL1B IL6 IL7R IRS2 JUNB KLF10 KLF2 KLF4 MAP2K3 MCL1 MXD1 NFKB1 NFKBIA NINJ1 NR4A1 PDE4B PFKFB3 PTPRE REL SAT1 SDC4 SERPINB8 SLC16A6 SLC2A14
SLC2A3 SOCS3 SOD2 SQSTM1 STAT5A TAP1 TLR2 TNFAIP3 TNIP1

Gene set: PMC5364060-NIHMS808256-supplement-supp table1.xlsx-EG1 Pathways Down - Genes-TNFA Signaling Via NFKB
Study: PMC5364060
